Set: axon guidance
Species: Homo sapiens
Database: Harmonizome dataset GO Biological Process Annotations 2015
Description: The chemotaxis process that directs the migration of an axon growth cone to a specific target site in response to a combination of attractive and repulsive cues. (Gene Ontology, GO_0007411)
Link: http://amigo.geneontology.org/amigo/term/GO:0007411
Set type: biological process

Genes (403):
CDK5 TNR NRAS FLRT3 EPHA4 TLN1 DAG1 NR4A3 ACTB EPHA2 LAMA2 YWHAB NFIB PAK2 ARPC1A RHOA CDH4 USP33 PLCG1 SEMA7A TRIO DVL1 GLI2 ANK1 NRTN
FLRT2 MMP2 POU4F2 CRMP1 TYROBP PTPN11 LHX4 HRAS ARHGEF11 DPYSL4 PITPNA RPS6KA5 CNTNAP1 RPS6KA6 COL9A2 NRCAM EGFR RND1 GRB2 RHOC SLIT1 ITGA10 SCN5A NTRK1 BDNF
SOS1 ITGB3 CHL1 CSNK2B SPTBN4 LIMK1 SPTBN1 ITGA1 DLG4 FGFR1 EPHA10 SDC2 VASP CNTN1 CACNA1I SPTBN2 SPTAN1 ITGA5 ABLIM1 CACNB1 ROCK2 TGFB2 LMX1A SPTA1 NCAN
BMPR1B SEMA3B SEMA3F SLIT2 PTPRC ITGA2B ANK3 CLASP1 PLA2G10 SLIT3 FEZ1 SPTBN5 UNC5A ANOS1 ISL1 FES SEMA6C DLX5 FEZF2 FYN NCK2 PAX6 WASL POU4F3 PTPRA
MYL6 COL6A1 WNT3A SEMA6A ABLIM3 ROBO1 APH1B GLI3 CACNB2 CACNA1S DPYSL5 NGEF NTN3 ENAH SH3GL2 SIAH2 NEO1 ARPC3 SEMA3C FEZF1 DRGX VEGFA PLXNA2 CD24 CFL1
SPON2 CXCR4 RPS6KA1 GSK3B ARHGEF7 TTC8 COL4A3 KIF4A FZD3 PLXNC1 RELN LAMB1 MYL12A CNTN6 COL4A2 RAF1 BMP7 SEMA4F KIF4B ACTR3 CRPPA TRPC6 DLG1 LGI1 COL6A3
COL6A2 PTPRO ALCAM EFNA4 TUBB3 TRPC1 AP2M1 TBR1 MYH9 PSENEN TIAM1 CLASP2 NRXN1 ARPC5 ACTG1 KCNQ2 CACNB4 EGR2 CAP2 CSNK2A2 MNX1 SCN1B EPHB3 OR10A4 DPYSL3
ARTN ABL1 BCL11B CHN1 RYK NEUROG2 OTX2 CDK1 DOCK1 LHX3 NRP1 WNT5A MYL12B RHOB CD72 APBB2 KLF7 NCK1 CACNA1D HJV PSPN MYH10 COL5A3 RUNX3 EPHA5
MAP2K2 EPHB2 EPHB4 SEMA3E ERBB2 PLXNA4 MET ISL2 PRNP AP2S1 ARHGAP39 GFRA3 EFNB2 PLXND1 LHX9 TRPC5 TRPC4 SEMA6D GBX1 NTN4 SDCBP UNC5B EPHA6 SMAD4 DPYSL2
NTF3 MAPK1 VAV3 RGMA CDK5R1 MYCBP2 ROCK1 ST8SIA4 EPHA7 TREM2 FEZ2 ARHGAP35 CACNB3 NKX2-1 DRAXIN HSP90AB1 CNTN2 ST8SIA2 CNTN4 ABLIM2 COL9A3 OR8A1 CACNA1C MYH14 EFNB1
NRP2 NCSTN KIF5A MMP9 SHTN1 GRIN2B RPS6KA3 DCC RAC2 AGRN ANK2 KIF5C SHH ETV4 YES1 CACNA1G ARHGEF12 MYO10 B3GNT1 EZR NCAM1 HOXA1 CSNK2A1 MAP2K1 LHX1
MAPK3 BOC APBB1 RASA1 PLXNB3 EFNA1 COL4A5 EVL MATN2 PGRMC1 AP2A2 CLTA RGMB KCNQ3 SRGAP2 SEMA3A SRC CAP1 GPC1 ITGA2 RAC1 DLG3 MAPK8IP3 RPS6KA2 EFNB3
AGAP2 COL3A1 KIF5B FOXD1 PSEN2 CDC42 VAX1 NUMB ETV1 SOS2 COL9A1 WNT3 NOG EFNA3 ADAM10 GAS1 EFNA5 ARX ITGAV LHX2 GDF7 KRAS APH1A B3GNT2 MYL9
COL4A4 LYN FGF8 ROBO3 OPHN1 GBX2 PAK1 RRAS PTPRM GRIN1 AP2A1 LAMC1 TRPC3 ITGA9 DNM1 GFRA1 EPHA3 ZIC2 CACNA1H CREB1 HSPA8 SEMA4D L1CAM PTK2 ITGB1
NECTIN1 DCX LAMA1 CXCL12 COL5A1 HSP90AA1 RANBP9 GDNF SEMA4A ACTR2 PLXNA3 GIT1 NRXN3 VAV2 PLXNB1 RHOG KALRN COL4A1 UNC5D SIAH1 ATOH1 PAK3 FARP2 COL2A1 GATA3
NFASC TRPC7 LAMB2 PIP5K1C PRKCQ ABL2 SRGAP1 RPS6KA4 SEMA5A HOXA2 ARPC2 EPHA1 EXT1 MYH11 UNC5C EPHB1 EPHA8 NGFR ARHGEF28 SPTB EPHB6 AP2B1 ITSN1 EFNA2 PLXNA1
COL5A2 ROBO2 NTN1
